GO term: regulation of cilium assembly
Species: Macaca mulatta
Database: Gene Ontology annotations
Description: Any process that modulates the frequency, rate or extent of cilium assembly.
Identifier: GO:1902017
Synonyms: regulation of ciliogenesis
Parent terms: is a regulation of plasma membrane bounded cell projection assembly; is a regulation of organelle assembly
Regulates: regulates cilium assembly
Child terms with annotated genes: positive regulation of cilium assembly (26); negative regulation of cilium assembly (23); regulation of non-motile cilium assembly (3); regulation of motile cilium assembly (3)
Aspect: biological process
Evidence codes: IBA biological aspect of ancestor; IEA electronic annotation

Genes annotated directly (4):
- DCDC2 (doublecortin domain containing 2): involved in, IBA; IEA
- DPCD (deleted in primary ciliary dyskinesia homolog): involved in, IBA
- ODF2 (outer dense fiber of sperm tails 2): involved in, IBA
- SYNE1 (spectrin repeat containing nuclear envelope protein 1): involved in, IBA

Genes annotated directly: involved in, IEA (17):
ODAD3 CDKL5 IFT140 MAPK15 DYNC2LI1 CNTROB IFT88 RAB11B MCIDAS IFT20 RAB11A DYNLT2B ATG5 RAB11FIP3 ATG3 RABEP2 SDCCAG8

Further genes annotated to more specific terms (45):
AKT1, ARHGAP35, CCDC88A, CCP110, CDK10, CEP120, CEP128, CEP135, CEP97, CERS5, CROCC, CUL3, ENTR1, EVI5L, FUZ, GDI2, GSK3B, KATNIP, KCTD10, KCTD17, KIF24, LIMK2, LUZP1, MARCHF7, MARK4,
MNS1, MPHOSPH9, ODF2L, PPP1R35, RAB10, RABL3, RBX1, SAXO1, SEPTIN7, SEPTIN9, TAPT1, TBC1D30, TBC1D7, TCHP, TESK1, TMEM216, TRIM32, WDR44, YAP1, ZMYND10
